Disease: bronchiolitis obliterans
Species: Danio rerio
Database: Alliance of Genome Resources disease annotations
Description: A obstructive lung disease involving obstruction of the bronchioles due to inflammation and fibrosis which occurs as a complication of various lung conditions or physiological insults.
Identifier: DOID:2799
Synonyms: bronchiolitis exudativa; bronchiolitis fibrosa obliterans; Constrictive Bronchiolitides; Constrictive Bronchiolitis; Exudative Bronchiolitides; Exudative Bronchiolitis
Parent terms: is a bronchiolitis; is a interstitial lung disease
Child terms with annotated genes: Organizing Pneumonia (2)
Evidence codes: IEA electronic annotation

Associated genes (27):
- nos2a (nitric oxide synthase 2a, inducible): marker via orthology, IEA based on NOS2 (Hsa)
- tlr9 (toll-like receptor 9): implicated via orthology, IEA based on TLR9 (Hsa)
- hbl2 (hexose-binding lectin 2): implicated via orthology, IEA based on MBL2 (Hsa)
- ccl38.6 (chemokine (C-C motif) ligand 38, duplicate 6): marker via orthology, IEA based on Ccl7 (Rno) | implicated via orthology, IEA based on Ccl2 (Rno)
- foxp3a (forkhead box P3a): marker via orthology, IEA based on Foxp3 (Rno)
- mmp9 (matrix metallopeptidase 9): marker via orthology, IEA based on MMP9 (Hsa)
- cxcl11.8 (C-X-C motif chemokine ligand 11, tandem duplicate 8): marker via orthology, IEA based on CXCL11 (Hsa)
- cxcl11.5 (C-X-C motif chemokine ligand 11, tandem duplicate 5): marker via orthology, IEA based on CXCL11 (Hsa)
- gzm3.2 (granzyme 3, tandem duplicate 2): marker via orthology, IEA based on GZMB (Hsa)
- edn1 (endothelin 1): implicated via orthology, IEA based on EDN1 (Hsa)
- nod2 (nucleotide-binding oligomerization domain containing 2): implicated via orthology, IEA based on NOD2 (Hsa)
- hbl1 (hexose-binding lectin 1): implicated via orthology, IEA based on MBL2 (Hsa)
- il1fma (interleukin-1 family member A): marker via orthology, IEA based on IL1RN (Hsa)
- cxcl11.3 (C-X-C motif chemokine ligand 11, tandem duplicate 3): marker via orthology, IEA based on CXCL11 (Hsa)
- ccl35.2 (chemokine (C-C motif) ligand 35, duplicate 2): implicated via orthology, IEA based on Ccl2 (Rno), Ccl5 (Rno) | marker via orthology, IEA based on Ccl5 (Rno), Ccl7 (Rno)
- mbl2 (mannose binding lectin 2): implicated via orthology, IEA based on MBL2 (Hsa) | marker via orthology, IEA based on SFTPD (Hsa)
- cxcl11.7 (C-X-C motif chemokine ligand 11, tandem duplicate 7): marker via orthology, IEA based on CXCL11 (Hsa)
- cxcl11.4 (C-X-C motif chemokine ligand 11, tandem duplicate 4): marker via orthology, IEA based on CXCL11 (Hsa)
- hbl4 (hexose-binding lectin 4): implicated via orthology, IEA based on MBL2 (Hsa)
- cxcl11.1 (C-X-C motif chemokine ligand 11, tandem duplicate 1): marker via orthology, IEA based on CXCL11 (Hsa)
- ccl38.1 (chemokine (C-C motif) ligand 38, duplicate 1): marker via orthology, IEA based on Ccl7 (Rno) | implicated via orthology, IEA based on Ccl2 (Rno)
- ccl35.1 (chemokine (C-C motif) ligand 35, duplicate 1): marker via orthology, IEA based on Ccl5 (Rno)
- cxcl11.6 (C-X-C motif chemokine ligand 11, tandem duplicate 6): marker via orthology, IEA based on CXCL11 (Hsa)
- foxp3b (forkhead box P3b): marker via orthology, IEA based on Foxp3 (Rno)
- ccl39.6 (chemokine (C-C motif) ligand 39, duplicate 6): marker via orthology, IEA based on CCL22 (Hsa)
- nos2b (nitric oxide synthase 2b, inducible): marker via orthology, IEA based on NOS2 (Hsa)
- il13 (interleukin 13): marker via orthology, IEA based on IL13 (Hsa)

Further genes annotated to more specific terms (2):
- tnfrsf1a (tumor necrosis factor receptor superfamily, member 1a)
- tnfrsf1b (tumor necrosis factor receptor superfamily, member 1B)
